Organism: Homo sapiens
Source: miEAA, NPInter mature

microRNAs (28):
hsa-miR-129-5p hsa-miR-140-3p hsa-miR-15b-5p hsa-miR-16-1-3p hsa-miR-195-3p hsa-miR-200b-5p hsa-miR-200c-3p hsa-miR-218-1-3p hsa-miR-28-3p hsa-miR-31-5p hsa-miR-326 hsa-miR-330-3p hsa-miR-335-3p hsa-miR-338-3p hsa-miR-34a-3p hsa-miR-365a-3p hsa-miR-365b-3p hsa-miR-370-3p hsa-miR-382-5p hsa-miR-424-5p hsa-miR-429 hsa-miR-431-5p hsa-miR-497-3p hsa-miR-503-3p hsa-miR-6893-3p
hsa-miR-708-3p hsa-miR-92a-1-5p hsa-miR-92b-3p

microRNA set: FAM204A
